Disease: Hepatoblastoma
Species: Homo sapiens
Database: DisGeNET, all sources
UMLS: C0206624
Class: Neoplastic Process

Score 0.3 or more (8):
- APC (APC regulator of Wnt signaling pathway)
- CTNNB1 (catenin beta 1)
- IGF2 (insulin like growth factor 2)
- PCNA (proliferating cell nuclear antigen)
- TGFA (transforming growth factor alpha)
- GPC3 (glypican 3)
- TP53 (tumor protein p53)
- AXIN1 (axin 1)

Score 0.1 to 0.3 (111):
ABCB1 CDKN2A CDK1 CDKN1A INSR MYC PPARA PTK2 HNF1A ABCA1 FAS CASP3 CDH1 DNMT1 ENG HNF4A KRAS MET TERT NR1H4 A2M AKT2 ALDOC AKR1B1 APRT
ASNS C3 CAD CAPN3 CASP8 CASP9 CCNE1 CSK CTSB CTSL DNMT3A DNMT3B LPAR1 EP300 FHIT FOXM1 FTH1 G6PD GC GJB2 HIF1A HNRNPA2B1 HNRNPD HPRT1 IL6ST
IL10 SMAD2 SMAD4 MCM7 MECP2 MME MT-CO1 MT-ND5 NFE2L1 PFAS ABCB4 PLAU POLG PPAT PTEN PTGS2 SRSF1 SHC1 SKP2 SRF TEK TFRC TGFBR2 VAV1 XDH
ABCC3 GMPS RGN CARM1 TXNIP IQGAP2 MTHFD2 CADM1 FOXP1 GNMT ING3 UACA PPP1R9A HAMP SAV1 COL18A1 MCM9 MIR106B MIR145 MIR18A MIR181C MIR195 MIR25 MIR93 MIR96
CDKN1C H19 KCNQ1OT1 AFP GPC4 SLC37A4 KCNQ1 SKIC2 SKIC3 SETBP1 H19-ICR

Score below 0.1, mostly text-mined (333):
TNF, IL6, SELENOI, TBC1D9, APOB, BCL2, NQO1, YAP1, ACTB, EGFR, GATA4, GLUL, HGF, IL1B, NFE2L2, PLAG1, SMARCB1, TAC1, THPO, VEGFA, AXIN2, ALB, APOA1, APOE, CAT,
CYP3A4, EPO, HSPG2, KRT19, EPCAM, PIK3CA, PIK3CB, PIK3CD, PIK3CG, PLK1, PROM1, RASSF1, MIR21, PSC, AGT, AKT1, ATM, CCND1, SERPINA6, CD44, CDKN1B, CDKN2C, CEBPA, EGF, ELANE,
MTOR, GCG, GLI1, HLF, HOXD13, ICAM1, IFI27, IGF1, IGFBP2, IGFBP3, MLH1, MSH2, MT1G, MYCN, SLC67A1, POR, PSMD9, REG1A, ROCK1, SERPINB3, SREBF2, TACR1, SERPINA7, SPOP, ADIPOQ,
ZNRD2, DCTN6, DKK1, DKK3, GPR162, TMED7, TUG1, SLC38A1, SLCO6A1, AMER1, TICAM2, GSTK1, MIR193A, PIM3, MIR492, TMED7-TICAM2, H3P23, PARP1, AGTR1, AHR, ALPG, ANPEP, BIRC5, APOC3, FASLG,
ARG1, ATP12A, ATP4A, ATP6V1B1, ATP6V0A1, BAAT, BAK1, BAX, BRCA2, CALCA, CCK, CCNA2, CD34, CDC25C, CDKN2B, CDKN3, CEBPB, CFL1, CFTR, ABCC2, CLDN7, CST3, CYP1A1, CYP1A2, CYP2B6,
CYP7A1, DAPK3, DNASE1, DPEP1, DVL2, EIF4EBP1, EPHB2, EPOR, ERBB2, ESR1, ESRRB, EZH2, F2, F7, FAP, FGFR3, FOXG1, FN1, NR5A2, GABPA, GLB1, HAL, HDAC1, HDAC2, HK1,
HMGCS1, HMOX1, HES1, HSPA5, HSPB1, HTC2, MRPL58, IFNG, IGF1R, CXCR2, LCN2, LDLR, LECT2, LIF, CYP4F3, SMAD7, CD46, MDM2, MDM4, MPO, CITED1, MT1B, MT1F, MTTP, NEUROD1,
NQO2, NOS1, NOS2, OTC, OXA1L, P2RX5, SERPINE1, REG3A, SERPINF1, ATP8B1, PIM1, POLD1, POU5F1, PPARG, PPBP, PTPA, MAPK1, MAPK3, PSMD10, PTCH1, PTPN11, PTPN13, NECTIN1, PVT1, RB1,
RBBP8, RPL36A, RRM1, S100A6, CXCL5, SFRP1, SHBG, SHH, SLC6A6, SOAT1, SOX2, STAT3, ABCC8, TAT, TAFAZZIN, TBX3, ZEB1, TEAD4, TEP1, TGFB1, THY1, TLR4, TMSB4X, TOP1, TTR,
UBE2I, UCP2, UROD, VIPR1, WNT1, WT2, YY1, MAP3K12, USP7, MAFK, ACOX2, TEAD2, SOCS1, BECN1, FADD, DLK1, BTRC, CLDN2, CLDN1, HGS, IL33R, SLC33A1, PPIG, ABCG2, EEF1E1,
PRDX6, KLK4, GREB1, PCLAF, KEAP1, NR1I3, ZNF197, STUB1, SIGMAR1, MYCNOS, CIB2, CIB1, HTATIP2, POSTN, CELF1, PIM2, RALY, LPIN1, SIRT1, SF3B1, SMUG1, WWTR1, DESI1, DLL1, UHRF1,
ASAP1, DERL2, SAR1B, GOLM1, ATRAID, ERRFI1, ANLN, LAMTOR1, DRAM1, APOM, MYDGF, PNPLA2, NDRG2, HHIP, IL25, CAPRIN2, NANOG, ASRGL1, CXXC4, KREMEN1, SYVN1, NKD1, DERL3, WDR20, NLRP3,
TPPP2, ASZ1, SLC35G1, CDC20B, PCSK9, NEAT1, MALAT1, MIR17, MIR19B1, MIR206, MIR214, MIR217, MIR222, MIR224, MIR34A, ZFAS1, MIR302D, MIR371A, MIR378A, POU5F1P3, CRNDE, POU5F1P4, POTEF, DNLZ, OIP5-AS1,
MIR1250, LUCAT1, MIR4510, H3P12, CTXND1, PGR-AS1, LOC110806263, H3P10
